# abolished protein localization to microtubule during mitosis

Organism: Schizosaccharomyces pombe
Source: PomBase single-locus phenotype annotations

A cell phenotype observed in the vegetative growth phase of the life cycle in which the localization of a protein to one or more microtubules does not occur during mitosis.

Genes whose perturbation gives this phenotype (3):
- cut7 (kinesin-5 family plus-end directed microtubule motor, bimC subfamily Cut7): NLS-cut7-ST (fusion_or_chimera, Not assayed or wild type, microscopy) PMID:25348260; NLS-cut7-T (fusion_or_chimera, Not assayed or wild type, microscopy) PMID:25348260
- dad2 (DASH complex subunit Dad2): dad2delta (deletion, microscopy) PMID:20624975
- mal3 (microtubule-binding protein Mal3): mal3delta (deletion, microscopy) PMID:23087209

Identifier: FYPO:0003277
Synonyms: abolished protein localisation to microtubule during mitosis; abolished protein localization to microtubule during mitosis during vegetative growth; abolished protein localization to microtubule during mitotic nuclear division; protein localization to microtubule abolished during mitosis
Parent terms: is a abolished protein localization to microtubule during vegetative growth
